microRNA set: GO0042555 mcm complex
Species: Mus musculus
Database: miEAA, miRWalk GO mature

microRNAs (3):
mmu-miR-301b-3p, mmu-miR-17-5p, mmu-miR-24-3p
